Organism: Homo sapiens
Source: miEAA, NPInter mature

microRNAs (8):
- hsa-miR-3681-3p
- hsa-miR-384
- hsa-miR-330-3p
- hsa-miR-375-3p
- hsa-miR-326
- hsa-miR-615-3p
- hsa-miR-324-3p
- hsa-miR-212-5p

microRNA set: GLYCTK-AS1
